visual cortex
Homo sapiens, Harmonizome dataset TISSUES Text-mining Tissue Protein Expression Evidence Scores

The area of the occipital lobe of the cerebral cortex concerned with vision; it consists of the first visual area or striate cortex (Brodmann's area 17) and two other areas, the second visual area or parastriate area (Brodmann's area 18) and the third visual area or peristriate area (Brodmann's area 19). (BRENDA Tissue and Enzyme Source Ontology, BTO_0001857)

Set type: tissue
Association: protein-tissue associations from automated text-mining of biomedical literature
Measurement: association by text-mining

Genes (358):
PVALB, HNMT, BDNF, CALB1, GRIN2B, NTF4, GAD2, ACHE, GRIN2A, CALB2, NGF, DTNA, FOS, MARCHF7, CHAT, VCX, VCX2, VCX3B, A1CF, VCX3A, SST, RICTOR, NPY, OTX2, GAD1,
PNMA5, ABHD17AP1, ABHD17A, MAPT, SPOCK3, GABBR1, UNC13C, SYP, GRIA1, SMUG1, GPCPD1, MAP2, SDF4, LPP, PNMA3, GABPB1, SLC17A6, CCK, PLPP6, SPG7, EPHB3, NTF3, EPHA4, EGR1, RTN4R,
TIMM8A, EFNA2, COX5A, KCNC2, DPYSL3, TAC1, EPHA7, ICAM5, GRM5, PTCH1, CLIP1, DBH, PPM1L, RBFOX3, EPHA6, BTBD3, STMN2, PHC1, SYT1, GRM1, RBM39, EIF4G2, HTR1A, GFAP, SPOCK2,
MFGE8, LCA5, TH, PHYHIP, GRM6, BCHE, PHF21A, GRM2, UBE3A, OPN4, CTBS, CREB1, GRIA2, MOAP1, TFCP2, CDH7, EPHA3, RPS27L, EFNA5, CA4, GRIA4, PPP2R2C, NPS, UQCRH, SYT6,
NRN1, PDE6B, CDH19, ZFP64, GPHN, HAPLN4, FTCD, GNAI1, PIK3C2G, CHRM4, CHRNA4, EPHA10, GAP43, LILRA6, GNG2, HTR3A, MSTO1, UNC13A, UNC13B, PISD, DLG1, EGR3, SBK1, NGFR, CNGA3,
LIPF, CYCS, HAPLN1, VIP, METTL13, MYRF, RTN4, CNTN6, MDGA1, CAMK2G, C11orf40, OIT3, FRMD3, SLC32A1, RPS27, CHL1, CHRM2, GABPA, MBP, ABCA8, MREG, CRX, ZNF24, HTR1F, UNC5D,
GLS, DLG3, FMR1, MANEAL, PLXNA3, CAMK2D, HFM1, NBEA, GNAT1, MED12, SEMA3F, ARC, EPHA5, TIMM13, FBXO44, GPAA1, CTDSP2, DECR1, RDH12, SLC5A8, EPHB1, NOVA1, AKAP7, OPTC, LRP5,
RGS17, LYNX1, RPE65, MCCC1, KCNH5, GLS2, NTS, ITPKA, TPT1, GNAT2, DPYSL4, SYCN, SP8, MANEA, EMP3, ACAN, NAA10, SERF1B, SERF1A, GRIA3, MIR212, RELN, CASP3, NDUFB11, ADRA1D,
TULP1, NRP2, DNER, AIPL1, KCNN2, GNAI3, FBXO8, PHIP, TNR, RGS14, MAEA, CA14, JUND, MMP23B, PHC2, EPHA8, CRIM1, CELF2, RPGRIP1, CNR1, ST8SIA1, ACSL3, DEGS1, PTPRS, MAP4,
AOPEP, SPEN, JUN, CHRDL1, GABRA1, NEUROD4, EVC, SLC6A1, FXR2, SLC30A2, NRCAM, GDF5, RBM15, IMMT, GPD2, LILRB2, SLC17A7, SLC1A3, BMP8B, KCNK9, MECP2, RORB, SKP1, ACSL4, SCIN,
RGS4, NOTCH1, MRPL58, MAOA, EMG1, EPHB6, EML1, GABRB3, THEM5, NPAS4, GDF7, RBBP4, ZMYND10, TRNAU1AP, PTPRG, PGC, SYN1, ADORA1, CRMP1, AACS, CA13, MBD4, TPH1, ACKR5, SNAP23,
CXXC5, SULF2, TFAP2C, CALM3, CALM2, ST8SIA4, SEMA6A, AFM, CALM1, PIR, SYT4, NPY2R, EFNA3, OTX1, NPY5R, KRT19, GJB6, EPHA2, SYT2, HES2, CEP290, BCAT1, PRNP, ATP5PF, OXTR,
TPBG, MAP1B, IRF6, SLC18A2, ITPR2, COX8A, NRIP1, ARHGEF16, PNMA2, AVPR1A, PTPRF, DTNBP1, DPYSL5, GPR17, DLX1, ZIC2, HTR1B, HTR2A, PNMA1, CNTNAP1, TRIM25, WFS1, PPP1R9B, NTRK2, OSCAR,
P4HTM, NFASC, NOS1, MEF2D, TMSB10, SRF, EMX1, PCDH11Y, PLOD1, HNRNPA2B1, LMNA, PCDH11X, SLC6A4, TAS1R3, SIX2, FSHB, CD9, PPP6C, POLDIP3, PPP5C, KRT4, PPP3CC, KLK15, PPP2CB, MEF2A,
PPEF1, PPP1CB, DCLK3, PPP3CB, DLG4, SCX, LAT, EFNB1
